Tick-borne encephalitis virus (strain HYPR): curated Gene Ontology annotations
Source: UniProt-GOA
Evidence codes: IDA direct assay; ISS sequence or structural similarity

extracellular region (cellular component, GO:0005576)
- Q01299 (Genome polyprotein): located in, ISS

host cell cytoplasm (cellular component, GO:0030430)
- Q01299: located in, ISS

host cell endoplasmic reticulum membrane (cellular component, GO:0044167)
- Q01299: located in, ISS

host cell nucleus (cellular component, GO:0042025)
- Q01299: located in, ISS

virion membrane (cellular component, GO:0055036)
- Q01299: located in, ISS

ATP hydrolysis activity (molecular function, GO:0016887)
- Q01299: enables, ISS

ribonucleoside triphosphate phosphatase activity (molecular function, GO:0017111)
- Q01299: enables, ISS

symbiont-mediated suppression of host JAK-STAT cascade via inhibition of STAT1 activity (biological process, GO:0039563)
- Q01299: involved in, IDA PMID:18042258

symbiont-mediated suppression of host type I interferon-mediated signaling pathway (biological process, GO:0039502)
- Q01299: involved in, IDA PMID:18042258
